Organism: Homo sapiens
Source: miEAA, miRTarBase mature

microRNAs (6):
- hsa-miR-137-3p
- hsa-miR-500a-5p
- hsa-miR-23b-3p
- hsa-miR-155-5p
- hsa-miR-329-3p
- hsa-miR-708-5p

microRNA set: KDM1A
